Organism: Drosophila melanogaster
Source: FlyBase phenotype annotations (phenotypic class, or the anatomical structure affected)

Genes whose perturbation gives this phenotype (1):
- Pink1 (PTEN-induced putative kinase 1): Pink1<B9> PMID:16672980

Phenotype: dopamine neuron
